Organism: Homo sapiens
Source: DisGeNET, all sources
Class: Disease or Syndrome

Score 0.3 or more (10):
KLHL3, NR3C2, SCNN1A, SCNN1B, SCNN1G, WNK1, WNK4, GNAS, STX16, GNAS-AS1

Score 0.1 to 0.3 (1):
CUL3

Score below 0.1, mostly text-mined (8):
REN, ASIC5, NR4A1, KCNJ1, MRC1, SGK1, TNF, CLDN8

Disease: Pseudohypoaldosteronism
UMLS: C0033805
